Organism: Homo sapiens
Source: Enrichr library GeDiPNet 2023
Set type: genes associated with a disease
Resource: http://gedipnet.bicnirrh.res.in/

Genes (110):
BTNL2 DNAAF2 DPP9 PIK3CD CD8A PARN ODAD2 SCNN1B ATP11A DNAI2 TNFSF12 ZMYND10 CCNO ENG ZNF341 PGM3 TERC ODAD1 NME8 ODAD3 DNAL1 LRRC56 CCDC39 LRBA NFKB2
TGFB1 DNAAF5 RSPH1 CCDC40 CD79A MCIDAS USP11 TCF3 DNAH1 RPGR RSPH4A SFTPA2 CR2 CFTR OFD1 DNAAF11 DNMT3B TAP1 IGHM PIK3R1 IL21R BLNK STAT1 MUC5B DNAJB13
DRC4 TAPBP RSPH3 HLA-DRB1 CARMIL2 RTEL1 CFAP298 IRF8 DNAI1 MS4A1 SFTPA1 RSPH9 STN1 IGLL1 TNFRSF13B CFAP300 NFKB1 TERT SCNN1A DNAH5 LRRC8A DRC1 DNAAF19 CD81 ODAD4
DNAH7 ICOS FAM13A TNFRSF13C RIPK1 TNF ARHGEF1 SLC29A3 ICAM1 DNAAF3 CXCR4 ATM B2M BLM GAS2L2 SFTPC DSP DNAAF4 BACH2 DNAH11 TAP2 NBN SERPINA1 CD19 DRC2
DNAAF6 PRKCD SCNN1G DNAAF1 FCGR2A STK36 ABCA3 SPAG1 HYDIN CD79B

Gene set: Bronchiectasis
